Phenotypes WormBase 2018
Organism: Caenorhabditis elegans
Source: WormEnrichr
Each entry lists genes associated with a phenotype.

## necrotic cell death increased WBPhenotype:0001397
Genes: vha-8, tat-1, mec-4, dut-1, coq-1

## nose touch variant WBPhenotype:0004026
Genes: unc-31, pkc-1, F10C2.10, mec-4, unc-93

## polar body size defective early emb WBPhenotype:0001146
Genes: ani-1, ppfr-1, cal-6, lin-5, cmd-1, pbs-2, aspm-1, mel-28

## growth inhibition response to chemical WBPhenotype:0002125
Genes: sod-3, T08G5.1, C08A9.3, pcs-1, mev-1, mtl-2

## silver nanoparticle hypersensitive WBPhenotype:0002251
Genes: sod-3, T08G5.1, C08A9.3, pcs-1, pmk-1, mev-1, mtl-2

## egg laying serotonin hypersensitive WBPhenotype:0001622
Genes: denn-4, K01G12.4, R05A10.10, ser-4, tax-6, mod-1

## cuticle physiology variant WBPhenotype:0001678
Genes: srf-2, srf-3, 21ur-15611, srf-10, nsy-1, glf-1, dapk-1, 21ur-8828

## metal accumulation increased WBPhenotype:0002230
Genes: T08G5.1, pdr-1, mtl-1, djr-1.1, mtl-2

## progressive muscle detachment WBPhenotype:0000476
Genes: unc-23, F54H5.3, mua-5, mua-3, F54H5.14, mua-2, klf-3

## fat associated body size increased WBPhenotype:0001902
Genes: sams-1, dhs-16, atgl-1, let-767, acox-1.2, mboa-7, klf-3, F54H5.11

## germline RNAi resistant WBPhenotype:0001223
Genes: ZK1098.9, ZK1098.12, mut-7, mut-14, eif-2Balpha, smut-1, drh-3, ZK1098.3

## nucleolus variant WBPhenotype:0000722
Genes: eef-1A.1, puf-10, ncl-1, puf-5, puf-6, ned-8, puf-7, gld-1

## colchicine hypersensitive WBPhenotype:0000486
Genes: bus-16, bus-18, pgp-3, nhr-8, 21ur-14273

## solitary feeding increased WBPhenotype:0000661
Genes: nhr-76, gbb-2, gbb-1, nhr-157, nhr-60, djr-1.1

## interphase entry defective early emb WBPhenotype:0001043
Genes: C09G4.4, paa-1, cul-2, npp-5, let-92, cks-1

## organism high sodium chloride hypersensitive WBPhenotype:0001095
Genes: hmit-1.1, gsy-1, mlt-10, hmit-1.2, nsy-1, Y51A2D.25, pygl-1

## relative cell cycle timing defective early emb WBPhenotype:0001120
Genes: par-5, par-1, par-2, par-3, par-4

## cell cleavage variant emb WBPhenotype:0001642
Genes: par-5, cyk-3, mus-101, lin-5, par-1, par-2, par-3, par-4

## RNA degradation variant WBPhenotype:0001826
Genes: let-711, mex-6, xrn-1, xrn-2, mex-5, par-1, spn-4

## surface antigen negative WBPhenotype:0001689
Genes: bus-17, srf-2, srf-1, pha-4, srf-3, srf-10, bus-4, bus-12

## swollen intestine WBPhenotype:0000085
Genes: dss-1, ifa-1, spp-5, syd-9, mrpl-45, rsr-2, mett-10, hgrs-1

## acute functional tolerance to alcohol defective WBPhenotype:0002278
Genes: swsn-3, swsn-4, swsn-7, swsn-2.2, swsn-9, ham-3

## heparan sulfate biosynthesis variant WBPhenotype:0001698
Genes: pst-1, pst-2, sqv-5, mig-22, rib-1, F12F6.20, pyr-1

## vesicle trafficking variant WBPhenotype:0001752
Genes: unc-104, rab-7, ptl-1, rilp-1, cuti-1, rab-5

## chondroitin biosynthesis variant WBPhenotype:0001697
Genes: sqv-5, mig-22, rib-1, F12F6.20, pyr-1

## body constriction WBPhenotype:0000212
Genes: spon-1, 21ur-15611, imp-2, lrp-1, glf-1, 21ur-8828, cuti-1, qua-1

## cortical granule exocytosis variant WBPhenotype:0002076
Genes: emb-27, rab-11.1, sep-1, rab-6.1, cdk-1

## endocytic recycling defective WBPhenotype:0001860
Genes: rme-1, ehbp-1, rab-35, rme-4, tat-1, chat-1, amph-1

## organism hypersensitive gamma irradiation WBPhenotype:0001388
Genes: fcd-2, parg-2, parg-1, wrn-1, rfs-1, rad-51

## hermaphrodite sperm fertilization defective WBPhenotype:0000389
Genes: rrf-3, spe-13, spe-12, uba-1, folt-1, spe-9, rad-8, spe-27

## tunicamycin response variant WBPhenotype:0000359
Genes: xbp-1, ire-1, cdc-48.1, unc-13, rars-1, crp-1

## mating latency increased WBPhenotype:0001239
Genes: rax-5, rax-6, rax-3, rax-4, sax-2, madd-2

## L4 arrest WBPhenotype:0000084
Genes: eif-1, nhr-23, pir-1, eif-2beta, sec-5, ekl-4, zyg-7

## drug withdrawal response variant WBPhenotype:0001842
Genes: unc-86, ser-1, tph-1, ser-7, ZK1290.18

## cell homeostasis metabolism variant WBPhenotype:0000585
Genes: hst-2, smf-3, smf-2, smf-1, vit-6, mus-81

## cell junction variant WBPhenotype:0001657
Genes: dlg-1, let-413, zoo-1, K12C11.1, smo-1

## body wall contraction variant WBPhenotype:0000153
Genes: unc-11, snb-1, unc-26, unc-49, unc-103, unc-13, unc-47

## acetylcholine levels variant WBPhenotype:0000507
Genes: unc-11, snb-1, unc-64, pcca-1, unc-13, unc-18, unc-63, unc-41

## organelle organization biogenesis variant WBPhenotype:0001344
Genes: glo-3, nuo-6, unc-116, spe-10, spe-4, spe-5

## germ cell cytoplasmic morphology variant WBPhenotype:0001300
Genes: epg-5, epg-4, epg-3, epg-2, tpxl-1, R10H10.3, spe-26

